Therapeutic Target Database, successful target

Drugs by highest clinical status
Approved: Teclistamab; Idecabtagene vicleucel (car-t-cell-therapy); Belantamab mafodotin; Elranatamab
Phase 3: Ciltacabtagene autoleucel
Phase 2: Bb2121 (immunomodulator); LCAR-B38M CAR-T Cell (car-t-cell-therapy); Descartes-08 (car-t-cell-therapy); Descartes-11
Phase 1/2: BCMA CAR T cells (car-t-cell-therapy); BCMA CAR-T (car-t-cell-therapy); CART-BCMA cells (car-t-cell-therapy); JNJ-68284528 (car-t-cell-therapy); Anti-BCMA-CAR-transduced T cells (car-t-cell-therapy); CAR-T cells targeting BCMA (car-t-cell-therapy); JCARH125 (car-t-cell-therapy); Anti-BCMA CAR-T cells (car-t-cell-therapy); PBCAR269A; CART-19/BCMA (car-t-cell-therapy(dual specific)); AUTO2 (car-t-cell-therapy(dual specific)); CD38 and BCMA CAR-T Cells (car-t-cell-therapy(dual specific)); REGN5458; REGN5459
Phase 1: Bb21217 (car-t-cell-therapy); CART-BCMA (car-t-cell-therapy); IM21 CART (car-t-cell-therapy); Anti-BCMA CAR-T cells (car-t-cell-therapy); CAR-T cells targeting BCMA (car-t-cell-therapy); KITE-585 (car-t-cell-therapy); Anti-BCMA CAR-T cells (car-t-cell-therapy); LCAR-B4822M CAR-T Cell (car-t-cell-therapy); C-CAR088 (car-t-cell-therapy); BCMA-specific CAR-expressing T Lymphocytes (car-t-cell-therapy); BCMA CAR-T Cells (car-t-cell-therapy); P-BCMA-101 CAR-T cells (car-t-cell-therapy); Anti-BCMA CART Cells (car-t-cell-therapy); BCMA CART (car-t-cell-therapy); BCMA nanobody CAR-T cells (car-t-cell-therapy); Anti-BCMA CAR T cells (car-t-cell-therapy); Autologous Anti-BCMA-CAR-expressing CD4+/CD8+ T-lymphocytes FCARH143 (car-t-cell-therapy); Anti-BCMA CAR T cells (car-t-cell-therapy); HPN217; CT053; CART-ddBCMA; SEA-BCMA; ALLO-715; PHE885; CTX120; MEDI2228; CC-99712; P-PSMA-101; CC-93269; RG6538; AMG 420; CC-98633; BCMA CART and huCART19 (car-t-cell-therapy(dual specific)); Anti-CD19/BCMA CAR-T cells (car-t-cell-therapy(dual specific)); WVT078; RG6296; AMG 701; BCMA-CD19 cCAR; TNB-383B; BCMA-CS1 cCAR
Clinical trial: BCMA-CART (car-t-cell-therapy); CAR-T cells targeting BCMA (car-t-cell-therapy); BCMA-UCART (car-t-cell-therapy); CAR-BCMA T cell (car-t-cell-therapy)
Preclinical: P-BCMA-ALL01

Function: Promotes B-cell survival and plays a role in the regulation of humoral immunity. Activates NF-kappa-B and JNK. Receptor for TNFSF13B/BLyS/BAFF and TNFSF13/APRIL.
Synonyms: Tumor necrosis factor receptor superfamily member 17; CD269; BCMA; BCM
Gene: TNFRSF17
Target: B-cell maturation protein (TNFRSF17)
